Organism: Rattus norvegicus
Source: Rat Genome Database disease ontology annotations
Further genes annotated only to more specific terms: 6636
Evidence codes: IDA direct assay; IEP expression pattern; ISO sequence orthology

Genes annotated directly (6):
- Calca (calcitonin-related polypeptide alpha): IDA PMID:19900492
- Gcg (glucagon): ISO from CTD PMID:17891687
- Muc5ac (mucin 5AC, oligomeric mucus/gel-forming): treatment, IDA PMID:23200466
- Pten (phosphatase and tensin homolog): IEP PMID:14525948
- RT1-Bb (RT1 class II, locus Bb): susceptibility, ISO PMID:20405713
- Anxa1 (annexin A1): ISO from CTD PMID:15472012

Disease: stomach disease
A gastrointestinal system disease that is located in the stomach.
Identifier: DOID:76
Synonyms: gastric disease; gastric diseases; gastropathy; stomach diseases; stomach disorder
Parent terms: is a gastrointestinal system disease
Child terms with annotated genes: autoimmune gastritis (1); Zollinger-Ellison syndrome (3); functional gastric disease (22); gastroparesis (16); hiatus hernia (27); gastric antral vascular ectasia (1); gastric outlet obstruction (26); gastric dilatation (3); gastritis (41); Cronkhite-Canada syndrome (45); peptic ulcer disease (95); Stomach Neoplasms (6539); Achlorhydria (4); Gastric Ischemia (2)
